# AR 35650195 ChIP-Seq DSRCT Human Mesenchymal Sarcoma

Organism: Homo sapiens
Source: Enrichr library ChEA 2022
Set type: target genes near binding peaks of a transcription factor in ChIP experiments
Resource: https://maayanlab.cloud/chea3/

Genes (916):
AADAT, ABCC10, ABCC2, ABHD8, ACBD5, ACSL6, ACTR8, ADAM11, ADAM30, ADAM8, ADAMTSL3, ADAMTSL4, ADAT1, ADCY6, ADGRF5, ADM, ADM2, AFDN, AFTPH, AGO3, AGTRAP, AHCYL2, AHNAK, AHNAK2, AHRR,
AIM2, AK2, AKAP5, AMD1, AMER3, ANAPC16, ANGEL1, ANGPT1, ANGPT4, ANK1, ANKRD2, ANKRD30BL, ANKRD55, ANKRD9, ANKS6, AP1G2, AP1M1, APBA2, APOL3, AQP8, ARAP1, ARHGAP10, ARHGAP22, ARHGEF19, ARHGEF2,
ARHGEF39, ARHGEF4, ARID1B, ARMC9, ARMH3, ARRDC2, ART1, ASB16, ASNS, ASPHD2, ATE1, ATG16L2, ATG2A, ATP11B, ATP13A1, ATP1B3, ATP2B4, ATP8B2, ATXN2, ATXN7L3, AXIN1, BAX, BCAT2, BCL2, BCL2L11,
BCL2L13, BCL7B, BCL9, BCR, BDH2, BDP1, BEND6, BHLHE23, BICRA, BIK, BMF, BMP2, BOLA1, BSCL2, C1QTNF1, CA2, CA4, CABIN1, CACNA1H, CACNB2, CADPS, CALY, CAMKK2, CAPN5, CARD10,
CARM1, CARNMT1, CASD1, CATSPERG, CBX6, CCDC106, CCDC152, CCDC17, CCDC171, CCDC177, CCDC180, CCDC33, CCDC34, CCDC88C, CCL21, CCM2, CCT6A, CD151, CD160, CD34, CD4, CD82, CDC27, CDC42, CDC42BPB,
CDH22, CDH4, CDK18, CDK6, CDK9, CDKN2D, CEBPD, CELF3, CENPL, CEP63, CEP70, CES3, CFAP69, CFAP99, CFD, CGN, CHAC1, CHCHD4, CHD1L, CHD6, CHD7, CHIT1, CHMP6, CHRAC1, CHRM4,
CHRNA4, CIMIP2C, CISH, CLCF1, CLIC5, CLIP2, CLSTN3, CMPK2, CNOT8, COL7A1, COLEC12, COLGALT1, COP1, COQ8A, CORO2B, CORO7, CPA1, CPEB1, CRACR2B, CRTC2, CSTF1, CTBP2, CTSV, CXCL16, CXCR4,
CYFIP1, CYS1, CYTL1, DACT1, DAGLA, DBR1, DCAF5, DCXR, DEGS2, DENND1A, DENND1C, DENND2B, DEPDC5, DGCR2, DGCR8, DGUOK, DHRS11, DHRS12, DHRS2, DHX32, DISC1, DISP3, DLX1, DMRTB1, DNAAF2,
DNAJA1, DNAJC16, DNAJC5B, DNAJC6, DNAJC7, DND1, DNTTIP1, DOCK1, DOK7, DPEP2, DPY19L4, DR1, DSC3, DST, DSTYK, DTX4, DUSP13B, E2F6, EARS2, EBAG9, EDEM3, EDN2, EFCC1, EFHB, EFNA1,
EFNA3, EFNA5, EFTUD2, EGF, EGFL7, EGFR, EGLN1, EHBP1L1, EIF2D, EIF4B, ELK4, ELMO2, ELOB, ENDOU, ENO3, ENTPD6, EPB41L1, EPB41L2, EPCAM, EPHA7, EPHX1, EPS8L1, EPS8L3, ERGIC1, ERLN,
ERP27, ESRRG, ETFB, ETNK2, ETS2, EWSR1, EXD3, FAAH, FAAP100, FADS2, FAIM, FAM163B, FAM168B, FAM174C, FAM184A, FAM20A, FAM217B, FAM228A, FAM241B, FAM3C, FAM78B, FAM8A1, FARP2, FARSA, FBF1,
FBH1, FBLN1, FBN1, FBP1, FBXL2, FBXO28, FBXO32, FCGBP, FCRLA, FER1L5, FETUB, FGFR3, FKBP3, FLRT2, FLVCR1, FLVCR2, FNDC11, FOLR1, FOSL1, FOXC1, FOXF1, FOXI2, FOXP1, FRG1, FRMD3,
FRZB, FSIP2, FYB2, FZD7, GADD45G, GADD45GIP1, GALNT2, GALNT9, GBX1, GCH1, GDPD5, GFI1, GHDC, GHRH, GIP, GLS2, GLTP, GLYAT, GMEB1, GMPPB, GMPR, GNAI2, GNG10, GNS, GOLGA7,
GOLT1A, GON4L, GPER1, GPR137B, GPR25, GPR4, GPRC5B, GPSM1, GRIN1, GRM2, GRM7, GSC2, GSTP1, GSX1, GUCA2A, GUCY2D, GULP1, H3C1, HACE1, HCN3, HDAC1, HDAC10, HDAC4, HECTD4, HELZ2,
HEMGN, HERC1, HERC3, HEYL, HGSNAT, HIGD1C, HMCN1, HMGCL, HNRNPUL1, HOXA2, HOXA3, HOXA6, HOXB13, HOXC9, HOXD9, HRG, HRH1, HSP90AA1, HTR1E, HTR6, IDI1, IFFO1, IFI16, IFITM5, IGFBP6,
IKZF1, IL17RA, IL22RA1, IL6R, IL7, INAVA, INF2, INHBB, IQGAP2, IQSEC1, IRF2BP2, IRF2BPL, IRF6, ISOC1, ITGA2B, ITGA9, ITGAX, ITPKA, JPH2, KARS1, KATNB1, KCNA6, KCNA7, KCNAB1, KCNB2,
KCND1, KCNH1, KCNH2, KCNH3, KCNIP2, KCNJ4, KCTD11, KDM4A, KDM4B, KHDC4, KIAA0232, KIF22, KIF26B, KIFBP, KISS1, KLC3, KLHL38, KLHL6, KLK13, KLK6, KLK8, KPTN, KREMEN2, KRT8, KRTAP24-1,
KRTDAP, LAMP5, LAX1, LCE1A, LCE1E, LCE3A, LDLRAD4, LEMD2, LGR4, LHPP, LHX9, LLGL2, LMCD1, LMNA, LMNTD1, LMTK1, LMX1B, LOX, LRIT3, LRRC8A, LRWD1, LSM4, LTO1, LY6G5C, LYSMD4,
LYST, MACF1, MAD2L2, MALSU1, MAPK6, MAPKAPK3, MAPKBP1, MARCHF5, MAST4, MAT2B, MBOAT1, MBP, MCHR1, MCM2, MCM3AP, MED15, MED16, MEGF11, MEI1, MEIG1, MEMO1, MET, METAP2, MGAT5B, MIA2,
MICAL2, MICAL3, MIEF1, MIOX, MKRN1, MLH3, MLX, MMP14, MMP28, MMP9, MN1, MOV10L1, MPDU1, MPDZ, MPG, MRPL20, MRPL55, MTA2, MTA3, MTCL3, MTDH, MTFP1, MTUS2, MUC20, MUCL3,
MYBL2, MYH10, MYH11, MYH3, MYLIP, MYO5C, MYO9B, NAA60, NAB2, NACA, NAT10, NAV1, NCKAP5L, NCOA7, NCS1, NDRG3, NDST2, NDUFA10, NDUFV3, NEK10, NENF, NEURL4, NFASC, NIBAN1, NIBAN2,
NIT1, NKAIN1, NKAIN2, NME3, NME9, NOM1, NPDC1, NPRL2, NR1D1, NR5A1, NRIP2, NRXN1, NSG2, NTNG2, NUP155, NUP43, NUP54, NUP88, OBSCN, OLFM1, OOEP, OR2G6, OR2Z1, OR51G2, OR8S1,
OSGIN1, OTOA, OTUD7B, P2RY14, P4HA1, PACS2, PADI1, PALD1, PANK3, PAQR4, PBLD, PCDHGA4, PCLO, PCYT1A, PDE3B, PDGFRB, PDYN, PDZD2, PEBP1, PENK, PEX2, PFKM, PFN2, PGS1, PHF2,
PIANP, PIAS3, PIEZO2, PIGL, PIK3R1, PIM3, PIP5K1A, PITPNC1, PITX1, PKIA, PLAG1, PLAUR, PLCD3, PLCG1, PLCXD2, PLEKHA6, PLEKHO1, PMVK, PNPLA2, POC1B-GALNT4, POGLUT3, POGZ, POMK, POMT2, POR,
PPCS, PPIB, PPM1H, PPP1R15B, PPP1R1B, PPP1R26, PRELP, PRKAG2, PRKAR2A, PRKCQ, PRLR, PROSER3, PRSS21, PRSS55, PRUNE1, PSEN2, PSMB6, PSMC1, PTCHD4, PTGER4, PTMA, PTPN14, PTPN23, PVALEF, PXDC1,
QPRT, RAB11FIP5, RAB33B, RAB3C, RAB5C, RABL6, RACGAP1, RADIL, RAET1G, RAP1GDS1, RAPGEF4, RASGEF1B, RASGEF1C, RASGRP2, RASGRP4, RASIP1, RASL12, RASSF5, RAVER2, RBFOX1, RBM25, RBM5, RCSD1, RERG, RETREG1,
RFFL, RFTN1, RGS20, RHBDD3, RHOJ, RHOU, RIN1, RIPK3, RMDN3, RNF145, RNF182, RNF185, RNF8, RNFT1, RNPS1, ROBO1, ROCK2, RPL18A, RPL28, RPL30, RPRML, RPS6KL1, RPUSD1, RTBDN, RTEL1,
RTKN, RTN1, RTN2, RTP4, RYR2, RYR3, SACK1H, SAMD1, SAMD10, SBK3, SCMH1, SCN11A, SCRG1, SCRT1, SCUBE2, SDC3, SDF4, SDHAF3, SEC61G, SEMA3F, SEMA6C, SEMA6D, SEPHS1, SEPTIN9, SERPINB1,
SERTAD3, SETD1B, SETX, SF3B4, SFTPB, SGCA, SGK2, SGTB, SH3BP1, SHF, SIGLEC1, SIKE1, SIRT4, SLC12A8, SLC13A3, SLC13A5, SLC22A17, SLC22A9, SLC25A24, SLC25A26, SLC25A34, SLC25A35, SLC26A2, SLC26A6, SLC27A3,
SLC2A4RG, SLC30A7, SLC35E3, SLC35F6, SLC35G1, SLC35G2, SLC35H1, SLC39A1, SLC4A1, SLC4A3, SLC7A6, SLK, SLPI, SMAD6, SMARCA1, SMG1, SMG9, SMOC2, SNAP91, SNAPC4, SNORC, SNRNP40, SNX21, SNX33, SNX6,
SON, SOX4, SP1, SP100, SP140, SPACA7, SPATA3, SPECC1, SPIDR, SPINT1, SPPL2B, SPRR4, SPRTN, SPTSSB, SQSTM1, SRP68, SRPK2, SRRT, SSBP3, ST7L, STARD13, STARD3, STARD9, STAU1, STK32B,
STMND1, SUSD4, SYNE2, SYNJ2, TAF3, TAF5L, TAF6, TAF9, TAGLN2, TAPBP, TBPL2, TBX10, TCF24, TDRD6, TEF, THADA, THAP12, THRAP3, THSD7B, TICRR, TIE1, TIMM10B, TIMM13, TLCD1, TLE6,
TLL2, TM9SF1, TMEM178B, TMEM184B, TMEM229A, TMEM238L, TMEM260, TMEM38B, TMEM44, TMEM74, TMEM86B, TMEM9, TNFRSF21, TNFSF15, TNK2, TNPO2, TNS2, TOX2, TP53BP2, TP53I11, TP53I13, TPD52, TPGS1, TPM2, TPM3,
TPST2, TRAF1, TRIM25, TRIM28, TRPM1, TSEN34, TSLP, TSN, TSNARE1, TTBK1, TTC16, TTC31, TTC39A, TTYH3, TUBA4B, TUBAL3, TUBGCP4, TUBGCP5, TWF2, TXN, TXNDC17, TXNRD1, TYSND1, TYW2, UBA5,
UBC, UBE2L6, UBR4, UBXN1, UGT3A1, UHRF1, UNC13B, USP16, USP4, USP7, UXS1, VAMP1, VCPIP1, VILL, VPREB1, VPS41, WFDC13, WFDC2, WNK1, WNT3A, WNT6, WWC2, XBP1, XXYLT1, YARS1,
YDJC, ZAP70, ZBTB10, ZBTB12, ZBTB40, ZBTB45, ZBTB47, ZC2HC1A, ZC3H18, ZC3H7B, ZC3HAV1L, ZDHHC14, ZFP36L1, ZFYVE16, ZFYVE21, ZIC2, ZNF100, ZNF101, ZNF174, ZNF181, ZNF335, ZNF34, ZNF441, ZNF48, ZNF496,
ZNF567, ZNF644, ZNF653, ZNF687, ZNF691, ZNF713, ZNF761, ZNF763, ZNF787, ZNF8, ZNF83, ZNF831, ZNF93, ZNRF3, ZSCAN2, ZSWIM4

Study: PMID:35650195
